# Cholesteryl linoleate

Organism: Homo sapiens
Source: DSigDB
Evidence: text mining of abstracts

Genes named with it (1):
- PHETA1 (PH domain containing endocytic trafficking adaptor 1): PMID 24209575, 22940277, 21393580, 21393580, 24151965, 24151965
